# bckdk

Organism: Homo sapiens
Source: Harmonizome dataset GeneRIF Biological Term Annotations
Set type: biological term
Association: gene-biological term associations from literature-supported statements describing functions of genes
Measurement: association by literature curation

branched chain ketoacid dehydrogenase kinase. The branched-chain alpha-ketoacid dehydrogenase complex (BCKD) is an important regulator of the valine, leucine, and isoleucine catabolic pathways. The protein encoded by this gene is found in the mitochondrion, where it phosphorylates and inactivates BCKD. Several transcript variants encoding different isoforms have been found for this gene. [provided by RefSeq, Dec 2012] (NCBI Entrez Gene Database, 10295)

Genes (2):
BCKDHA, BCKDK
